Disease: Gaucher's disease type III
Species: Mus musculus
Database: Alliance of Genome Resources disease annotations
Description: A Gaucher's disease characterized by later onset and slower progession of neurological deterioration compared to type II that has material basis in homozygous or compound heterozygous mutation in the GBA1 gene on chromosome 1q22.
Identifier: DOID:0110959
Synonyms: Gaucher disease, chronic neuronopathic type; Gaucher disease, juvenile and adult, cerebral; Gaucher disease, subacute neuronopathic form; Gaucher disease, subacute neuronopathic type; Gaucher disease type 3; Gaucher disease type III
Parent terms: is a autosomal recessive disease; is a Gaucher's disease
Child terms with annotated genes: Gaucher's disease type IIIC (1)
Evidence codes: IEA electronic annotation

Associated genes (1):
- Gba1 (glucosylceramidase beta 1): implicated via orthology, IEA based on GBA1 (Hsa)
